Organism: Gallus gallus
Source: Gene Ontology annotations
Aspect: biological process
Evidence codes: IEA electronic annotation

Genes annotated directly (1):
- NR4A1 (nuclear receptor subfamily 4 group A member 1): involved in, IEA

GO term: non-canonical inflammasome complex assembly
The aggregation, arrangement and bonding together of a set of components to form a non-canonical inflammasome complex.
Identifier: GO:0160075
Parent terms: is a protein-containing complex assembly
